Organism: Homo sapiens
Source: DGIdb

Targets (4):
- GLP1R (glucagon like peptide 1 receptor): DTC
- IDH1 (isocitrate dehydrogenase (NADP(+)) 1): DTC
- KCNH2 (potassium voltage-gated channel subfamily H member 2): DTC
- RAD52 (RAD52 DNA repair protein): DTC

Compound: PROPIONYLPROMAZINE HYDROCHLORIDE
